GO term: L-iditol 2-dehydrogenase (NAD+) activity
Species: Mus musculus
Database: Gene Ontology annotations
Description: Catalysis of the reaction: L-iditol + NAD+ = L-sorbose + NADH + H+. Acts on a number of sugar alcohols, including (but not limited to) L-iditol, D-glucitol, D-xylitol, and D-galactitol.
Identifier: GO:0003939
Parent terms: is a alcohol dehydrogenase (NAD+) activity
Aspect: molecular function
Evidence codes: EXP inferred from experiment; IBA biological aspect of ancestor; IDA direct assay; IEA electronic annotation; IMP mutant phenotype; ISO sequence orthology; ISS sequence or structural similarity

Genes annotated directly (1):
- Sord (sorbitol dehydrogenase): enables, IDA PMID:1914521; IDA PMID:6626150; IDA (occurs in cytosol) PMID:6626150; EXP PMID:6852349; 8 more
